Relations of Homo sapiens C8orf82 in MSigDB transcription factor motif sets, through Pathway Commons

C8orf82 has its expression controlled by AHR; FOXF2; FOXL1; MAFG; NFE2L1; PAX4; POU2F1; TEF; ZBTB14; ZEB1.